Organism: Homo sapiens
Source: CellMarker 2.0
Tissue: Liver
Condition: normal

Marker genes (1):
- TACSTD2 (tumor associated calcium signal transducer 2): experiment (PMID 31997380)

Cell type: Biliary epithelial cell, Liver
Papers: A Single-Cell Perspective of the Mammalian Liver in Health and Disease. Hepatology (Baltimore, Md.) 2020 (PMID 31997380)
